GO term: vascular associated smooth muscle cell differentiation
Species: Sus scrofa
Database: Gene Ontology annotations
Description: The process in which a relatively unspecialized cell acquires specialized features of a vascular smooth muscle cell.
Identifier: GO:0035886
Synonyms: vascular smooth muscle cell differentiation; VSMC differentiation
Parent terms: is a smooth muscle cell differentiation; part of vasculature development
Child terms with annotated genes: cardiac vascular smooth muscle cell differentiation (3); vascular associated smooth muscle cell development (7)
Aspect: biological process
Evidence codes: IEA electronic annotation; ISS sequence or structural similarity

Genes annotated directly (3):
- QKI (QKI, KH domain containing RNA binding): involved in, IEA; ISS
- MYOCD (myocardin): involved in, IEA
- APLNR (apelin receptor): involved in, IEA

Further genes annotated to more specific terms (9):
EFEMP2 NOTCH1 ADM HES1 GATA6 HEY2 EDNRA MESP1 ENG
